Organism: Sus scrofa
Source: Gene Ontology annotations
Aspect: biological process
Evidence codes: IEA electronic annotation

Genes annotated directly (1):
- SHH (sonic hedgehog signaling molecule): involved in, IEA

Further genes annotated to more specific terms (12):
BATF, CTSV, IL6, IL6R, IRF4, LY9, MTOR, SLAMF6, SPN, STAT3, TBX21, TOX

GO term: CD4-positive or CD8-positive, alpha-beta T cell lineage commitment
The process in which an immature T cell commits to CD4-positive T cell lineage or the CD8-positive lineage of alpha-beta T cells.
Identifier: GO:0043369
Synonyms: CD4-positive or CD8-positive, alpha-beta T lymphocyte lineage commitment; CD4-positive or CD8-positive, alpha-beta T-cell lineage commitment; CD4-positive or CD8-positive, alpha-beta T-lymphocyte lineage commitment; CD4-positive/CD8-positive, alpha-beta T cell lineage commitment
Parent terms: is a T cell lineage commitment; part of positive T cell selection
Child terms with annotated genes: CD4-positive, alpha-beta T cell lineage commitment (12); CD8-positive, alpha-beta T cell lineage commitment (1)
